P6.ppar
Caenorhabditis elegans, Alliance of Genome Resources curated wild-type expression

Right daughter cell of P6.ppa, fuses into hermaphrodite vulF syncytium.

Identifier: WBbt:0004451
Parent terms: is a vulval syncytia precursor

Genes expressed here (4):
- egl-17 (uncharacterized protein): (Nematoda Life Stage, in situ reporter) PMID:12710960
- lag-2 (Protein lag-2): (Nematoda Life Stage, in situ reporter) PMID:21596897
- nhr-57 (Nuclear hormone receptor family member nhr-57): (Nematoda Life Stage, in situ reporter) PMID:31126994
- zmp-1 (Matrix metalloproteinase-A): (Nematoda Life Stage, in situ reporter) PMID:11060231
